Organism: Caenorhabditis elegans
Source: Alliance of Genome Resources disease annotations
Evidence codes: IEA electronic annotation

Associated genes (5):
- nhx-3 (putative Na(+)/H(+) antiporter nhx-3): marker via orthology, IEA based on Slc9a3 (Rno)
- nhx-2 (Na(+)/H(+) exchanger protein 2): marker via orthology, IEA based on Slc9a3 (Rno)
- nrfl-1 (Na(+)/H(+) exchange regulatory cofactor-like protein nrfl-1): marker via orthology, IEA based on Nherf1 (Rno)
- nhx-9 (putative Na(+)/H(+) antiporter nhx-9): marker via orthology, IEA based on Slc9a3 (Rno)
- nhx-6 (Sodium/hydrogen exchanger): marker via orthology, IEA based on Slc9a3 (Rno)

Disease: malignant renovascular hypertension
Identifier: DOID:13730
Parent terms: is a malignant hypertensive renal disease; is a malignant secondary hypertension
